Organism: Homo sapiens
Source: Enrichr library Rummagene transcription factors
Set type: gene sets mined from supplementary tables of open-access papers
Resource: https://rummagene.com/

Genes (101):
CEP63, SUDS3, RALB, STXBP3, CYB5R4, AFTPH, PTEN, ARHGAP27, ANTXR2, ALPK1, SPAST, SHOC2, NRDC, NCF2, ACTN1, PAK1, RUNDC1, RIPOR2, DENND3, SH2D3C, WIPF1, LRRK2, WWP2, ST6GALNAC2, NADK,
TMEM154, TBC1D1, REPS2, HSDL2, MEFV, TNFRSF10C, EVI2B, P2RY13, PCMTD1, STX3, STAT3, NUP50, FLI1, RAB33B, NPEPPS, UBE2W, RASSF3, SP1, FOXO4, NBR1, DENND5A, CSF2RB, PTBP3, ARHGAP25, RNASEL,
GIT2, RASSF2, LAMP2, MARK2, ARHGAP30, TLR6, TNFRSF10D, LYN, BAZ1A, TNFRSF10B, OSBPL11, PPP1R18, MAP3K5, RAB11FIP1, TUT7, MTMR3, NRBF2, FBXL5, PIP4P2, NEK7, TNFRSF10A, TRIM25, MNDA, MXD1, WIPF2,
IGSF6, KIAA0040, ARHGEF2, EXOC1, EGLN1, CXCR2, NUMB, STAG2, DOCK8, PICALM, ZBTB34, NT5C2, PAK2, ANKRD13A, NABP1, ARHGAP26, IRF2, UBXN2B, PYHIN1, USP15, PRKAR1A, VAV1, SLC25A44, ST8SIA4, STAM2,
ACAP2

Set: PMC4580625-pone.0138726.s006.xlsx-Immune Molecular modules-FLI1 Mod FLI1
Study: PMC4580625
